Transcription factor: THAP6 (THAP domain containing 6)
Species: Homo sapiens
Database: ChEA3 tissue library, other lower GI
Content: genes co-expressed with the factor in samples of this tissue

Co-expressed genes (300):
ZNF175, SCAF11, SEPTIN14, TAF1B, TRIM23, CCDC83, OMA1, OTUD6B, ZNF708, PIAS2, RP11-474D14.2, ZBED8, ZNF100, AEBP2, CARF, NAA15, CEP43, ZNF630, RP11-437B10.1, ZNF626, NAA16, UBE2W, RUFY2, TRIM13, MRPL42,
HOOK3, METTL14, ZNF136, EIF4E, DPH6, TYW5, STAM2, PTPN4, ZNF268, ORC2, MTMR7, THOC2, ZFC3H1, EFCAB13, CARNMT1, ZNF480, SOCS4, MRE11, NAPG, ZMYM6, ZMYM5, DHX36, CACUL1, TAS2R14, NPIPB9,
GTPBP10, KLHL28, ALKBH8, ZNF852, NPAT, ICE2, ZNF510, RFTN2, ZFYVE16, ASB4, SMC5, SUV39H2, ZNF397, MAP10, FBXO45, MIER1, ERGIC2, ZDHHC21, AACSP1, PRPF40A, ALG6, ZNF37BP, MAP3K2, TAS2R20, EFCAB7,
ELMOD2, PHC3, CHIC1, MTRF1, ZNF737, KLHL27, SLC68A2P, SLC30A6, FSD1L, ZNF43, SANBR, ZNF680, FEZ2, ZFP30, ZNF195, ERI1, EMC2, RUFY3, GPR83, HERC4, ZNF107, RBAK, YIPF6, ODR4, USP45,
PHIP, ATG4C, AC007000.10, CTDSPL2, ZNF595, ATRX, ZNF658B, DNTTIP2, RP11-526D8.11, ZNF441, PRKAA2, UEVLD, ZNF253, INSL4, RP11-313J2.1, SNTB2, CHORDC1, FZD3, KRR1P1, AL354822.1, N4BP2L2, MTBP, PCDHB13, FBXO22, ZMYM1,
TRIM33, ZNF721, TMEM106B, CRYZP1, ETAA1, AL596220.1, TRNT1, SP4, VNN3P, KTN1, ZNF92, BCLAF1, PPP2R5E, ODF2L, MFSD8, CCNT1, CLHC1, SNRNP48, RBM41, DNAJB14, CCNT2, APLF, TMTC3, ZNF257, DPY19L1P1,
NAA25, FERRY3, ZNF681, SNAPC3, PURA, RASA2, PEX13, DCAF17, SAMD3, ALG10B, ZNF621, BTBD8, SENP6, CERT1, NUP43, RO60, CEP83, PPIP5K2, OR11A1, LARP4, AC026348.1, ZNF614, INTS2, IFT80, APPL1,
PAWR, PDE6C, ZNF81, ZNF470, CHML, CATSPERE, FPGT, TEX35, VPS50, GPR137C, PMS1, STYX, RP11-64D22.1, DCUN1D1, TRIQK, ZNF678, BLZF1, ZBTB41, ZKSCAN1, BNIP3P26, ZNF37A, GMFB, ZPBP2, GPALPP1, ZBTB11,
PIGA, KLHL7, CDH12P2, RFX3, MTX3, KATNAL1, GPR180, S100PBP, ZFP82, CNOT7, CCDC66, ZFAND4, LECT2, LTN1, WHAMMP2, GGNBP1, RP3-382I10.7, POLE2, TUBE1, RP11-192M23.1, ZNF493, CEP85L, THAP5, TIGD7, DGKH,
TXNDC9, ZNF780B, BAG4, ZNF254, ZNF426, DDX6, PP2D1, YOD1, U2SURP, GCSAML, UBN2, MIGA1, PTAR1, TMEM33, AC079753.4, SMC6, CBR4, RBBP9, USP16, PIGN, THNSL1, ZNF615, SCFD1, ZNF233, KCNG3,
ARID4B, ZNF451, ZNF641, APPBP2, SLC30A7, FAM76B, RP13-210D15.8, KRR1, HACE1, RP11-586E1.1, SPATA6, KANSL1L, PHF6, ZNF260, LIN54, KATNBL1, DCAF10, FAM185BP, METTL8, BNIP3P40, CTD-2245F17.3, CCP110, ZNF148, PTBP2, SLC10A7,
JMY, ZNF841, REST, EXOC8, ACSBG1, CLOCK, KCNJ6, ZNF354C, C5orf24, ZNF443, ZNF572, ZNF709, MANEA, ANGEL2, CEP44, CHD1, ZNF292, MTF2, POLR3G, TIMM9P2, TLK1, TVP23B, SMARCAD1, UBA6, PIGW
